PMC5263239-mmc2.xls-SEM siMLL-AF4-MLL-AF4 Gene Targets Significantly Downregulated 739 Unique KMT2A
Homo sapiens, Enrichr library Rummagene transcription factors

Study: PMC5263239
Set type: gene sets mined from supplementary tables of open-access papers
Resource: https://rummagene.com/

Genes (666):
MMP14, TWF1, TSPAN14, CD109, ACACA, MYO1E, POLR3K, SLC38A1, ELOVL6, QKI, SLAIN1, FKBP3, NUDCD2, ADIPOR2, DUT, ZCCHC9, STC2, ITPR1, METTL23, ZC3H12C, RRP8, SGMS1, PSAT1, HACD2, AHCTF1,
ZEB2, PAX6, SERBP1, VCL, LRR1, USP1, LRRC8D, CYP2R1, TWIST1, TBC1D4, PPP3CA, RASSF1, HMMR, DIS3L, SOCS6, PPM1L, IP6K1, SLC1A4, ARHGAP18, ZBTB10, ZBTB25, EXO1, ANXA2R, MAT2A, SIRT1,
PHC2, COA6, POFUT3, DGKD, FMNL2, TRIM24, RASSF3, SOD2, PKD2, RASSF5, RSL24D1, MICAL1, FAIM, TFAP2A, DEPDC1, PCDHGC3, LRCH3, SOX11, TOMM5, XBP1, KDM6A, ERG, CPEB3, PPAT, KAT6A,
JMJD1C, MEIS1, MTHFD1, FHL1, PDE3B, GNAI1, RANBP9, HASPIN, RAP2B, SKA3, ADAM10, SPN, CPEB2, SMCHD1, CAMK1D, PAX5, GALNT7, URB2, DHFR, TBCC, AAK1, BRIP1, ABHD17B, NDUFC1, KIF11,
ATRAID, ANP32B, LRRK1, SPAG5, HHEX, STIM2, IRAG2, NSMAF, LMNB1, FZD1, ZNF22, PPP2R5C, PHF10, ZNF398, SUZ12, CCND3, EVI2B, PBX3, CCNJ, CASK, ABHD12, MACIR, NECTIN3, VAV3, FOXN2,
AKR1A1, EPS8, CLIC4, MBP, TSC22D2, PRDX1, SNRNP25, IRF2, TBC1D9, MELK, LRRC8C, DDIT4, RAB33B, ATP8A1, ILK, GREM1, ZNF143, SMARCA2, ID3, KLRK1, ST8SIA4, PHLPP1, BBX, EVL, ARHGDIB,
PM20D2, RNF220, IKBIP, GABPB1, PTTG3P, SUPT3H, DNAJB9, HAPSTR1, HOXA10, TBC1D1, UBTF, ANO6, SGO1, IRF1, RPL13, SMCO4, TUBD1, TGFBR2, PLEKHO1, SMC4, DEK, LRRC1, SIAH2, ZFYVE16, ARF6,
PXK, CELF2, BCL7A, NIN, METAP1, CHSY1, L3MBTL3, MGAT4A, DBF4, NLRP3, SF3B3, FAM120A, RRM2, TNFAIP8, SOWAHD, PTGR3, PRC1, RAD54B, KLHL9, SPTBN1, FEM1B, SNX5, RBBP8, SYK, MTERF3,
NCOA7, TWSG1, UBL3, CDKN2C, BEND4, RMI1, IGF1R, MFAP3, GPX1, ABHD15, TICRR, PPP3R1, HYLS1, BRD2, DOCK11, WTAP, RESF1, AMMECR1, LATS1, STXBP5, SLC7A11, USP43, STK35, SENP6, BMP2K,
MED12L, PHIP, WDR27, CCPG1, SGK1, ATF4, TOB1, HSPA8, EEA1, ARAP2, MED13L, BRIX1, DONSON, BMPR1A, PAN3, SNX30, SLC27A2, EMB, SPATS2L, FBXO45, CEP76, SQLE, SEC31A, MAD2L1, FCHSD2,
CEP85L, PDF, CDKN2AIP, RPL9, LARP1B, NCOR1, LEF1, PTTG1, PPP2R5A, SERINC5, NOTCH2, UQCC3, FBXW7, FLT3, DOCK8, ITSN2, TFRC, CDC25A, MBOAT1, ABHD4, SPRY4, DPYSL3, BAHCC1, LDHA, MAP3K1,
DAB2, HLX, CRTC3, TRIAP1, GATC, CACNB4, MGME1, RDX, ERAP1, HIPK3, IER2, EIF4A2, KLRC4, TRHDE, NAGK, HSPA1B, TAF1D, MRC2, TMEM35B, DNAJC9, ARHGEF6, DOCK4, CDK6, CCT5, DSCC1,
ARID1B, BTBD7, UBR7, SCAND1, CACNB3, MBLAC2, PPP3CC, SESTD1, SLC38A2, TPST1, PTPRG, RFTN1, TUBA1B, H2AZ1, CDK13, NCK1, BMPR2, MSL2, FOSL2, PLK4, OTUD1, PTPN13, UNC79, IRF2BP2, CENPF,
FLI1, ZCCHC3, SPEN, DR1, PPID, LRCH1, KIF13A, TARS1, CPNE8, CDK14, TNRC18, FBXO11, CGGBP1, TUBB6, ATXN2, GLMN, NCK2, SLC27A3, HS2ST1, SKP2, CDCA4, MTMR10, CAMSAP2, SAV1, AURKA,
CDKN1B, TRNAU1AP, ZBTB1, DTNA, RNF135, KIF5B, ACSL3, CNST, WDFY3, GNB4, DAD1, ZFX, FGD6, MARS2, MAP3K20, MTRFR, TPBG, PRSS12, MCL1, ZFHX3, H2BC13, ZBTB35, GINS1, E2F8, FASTKD3,
ABCB10, FADS2, ROBO1, IRS1, PPP1R18, HSP90AA4P, HSPD1, WDR77, SLC12A2, DCLRE1B, YBX3, MYLIP, SLC3A2, HMX3, FBXW11, ZNF800, ARHGAP21, IARS1, CYTH1, ZFYVE9, DIAPH1, SPRED1, PDS5A, SINHCAF, NSD2,
MTDH, TYMS, TBC1D20, CNBP, SLC19A2, CENPL, LMO2, PTPN9, BAG4, PAICS, AMD1, PSPH, CDC42EP3, TPD52, CKS2, NFIL3, VCAN, FAM78A, KHDC1, KIF20B, MIDEAS, CGAS, ATAD2, PPP1CC, GAS1,
RFC4, MRPL57, RNF125, HMGA2, TMEM69, DPYSL2, PELI2, SGTB, BHLHE41, ZNF367, APBB1IP, NR3C1, MBNL1, CAMK2D, MRPL18, TMEM64, ZFPM2, GPR63, HNRNPF, TUBA8, UBASH3B, ZC3HAV1, GMNN, ALG2, ARID5B,
ACSL1, MEF2C, ETV6, RSBN1L, MOB3B, RCC1, CHST11, BARD1, SLC9B2, ITGB8, KLRC1, CALM2, MAGI3, TMEM68, CEP55, CSTF1, HIVEP2, DHFR2, PTPN6, ATP5IF1, STT3B, PLD1, RAVER2, SMC6, SAP30,
CIP2A, SPIN4, SLC20A1, GOLPH3, EEF1A1, CRKL, RNF139, RRAS2, SNTB1, CCNB2, EEF1A1P5, PDCD2, SAMD4A, MGAT2, TMEM65, RUNX2, CCNA2, GALNT2, MAP3K5, SPRY2, PBK, HOXA9, NOCT, VSIG10, PTTG2,
MAP2K1, SATB1, ARHGAP11A, AFF1, DUSP14, HSP90AA1, ARHGDIA, DESI2, HBEGF, ITGB1BP1, BCAT1, EXO5, NOG, APBA1, TBC1D8, SMIM15, ZCCHC8, CTSC, EEF1B2, SYT1, FAR2, STK10, CITED2, SOS1, DYRK1A,
ANKRD28, ITGB5, CASP3, SLBP, GON7, ZCCHC2, HOXA7, CLK1, ITPRIPL1, SLFN13, LRIG1, HADH, FDFT1, CHST15, ESF1, ZNF639, CDKN3, PLXDC2, IRAK3, IGF2BP3, FBXO42, XPO1, ASPH, ZSWIM6, ADAM17,
KLRC4-KLRK1, APOLD1, DUSP6, CEP78, RPRD2, MRPL17, PROM1, PCMT1, FOXP1, TAPT1, PSIP1, HOPX, PLXNC1, BICD1, SIAH1, OGT, FBXL5, TRIM27, PDZD8, PDE7A, LAMP5, ARPP21, TOB2, GNAS, GJC1,
FAM53B, CETN3, CRYBG3, H2BC5, MAML3, GUCY1A1, MTRR, HNRNPDL, PLEK, P2RY1, ID2, ITGA2, MBNL3, MCM4, RNF38, MRPL44, REV3L, HMGB2, WNK1, TRIM59, GPT2, TMEM70, PURA, PGM2, COQ8A,
ARID2, WEE1, ZC3H12D, KIF18A, PIK3CG, KLHL11, VLDLR, CTH, KHDC1L, ST3GAL1, LEMD3, FAM111A, EPRS1, KLF6, LAT2, RAB10, DIPK2A, TAF5L, NT5E, SEMA3A, RUNX1, BCL2, BICC1, DYNLT2, BAZ1B,
CLEC14A, RNASEH2B, NDE1, FBXO5, DEPDC1B, ATAD5, MACROH2A1, ASAP2, EZH2, UBE2J1, TBC1D14, CNKSR3, SNX25, WAPL, LCOR, ZFP36L2, MDGA2, TFB2M, FUT8, NCAPG, DSE, RPS8, FOXO3, BAG2, TIPARP,
IKZF1, TSHZ1, KCTD3, POLH, CDKN2A, ARL6IP1, ZCCHC7, YWHAE, SLFN11, TMEM60, LIPT1, DARS2, FUT4, NUSAP1, BCL11A, MAP4K4
